Organism: Canis lupus familiaris
Source: Gene Ontology annotations
Aspect: biological process
Evidence codes: IEA electronic annotation

Genes annotated directly (1):
- SHFL (shiftless antiviral inhibitor of ribosomal frameshifting): involved in, IEA

GO term: negative regulation of translational frameshifting
Any process that stops, prevents or reduces the frequency, rate or extent of translational frameshifting.
Identifier: GO:2001125
Parent terms: is a negative regulation of translational elongation; is a regulation of translational frameshifting
Regulates: negatively regulates translational frameshifting
